Organism: Danio rerio
Source: FishEnrichr library Anatomy GeneRIF
Set type: genes linked to the term through PubMed papers that mention both

Genes (19):
- alcama (activated leukocyte cell adhesion molecule a)
- dyrk1b (dual specificity tyrosine phosphorylation regulated kinase 1B)
- ephb4a (eph receptor B4a)
- fgf8a (fibroblast growth factor 8a)
- fgfrl1a (fibroblast growth factor receptor like 1a)
- fgfrl1b (fibroblast growth factor receptor like 1b)
- foxi1 (forkhead box i1)
- fras1 (Fraser extracellular matrix complex subunit 1)
- gcm2 (GCM transcription factor 2)
- itga8 (integrin subunit alpha 8)
- l1camb (L1 cell adhesion molecule, paralog b)
- pak2a (p21 protein (Cdc42/Rac)-activated kinase 2a)
- pax1b (paired box 1b)
- prdm1a (PR domain containing 1a, with ZNF domain)
- shha (sonic hedgehog signaling molecule a)
- tbx1 (T-box transcription factor 1)
- vgll2a (vestigial-like family member 2a)
- wnt11 (wingless-type MMTV integration site family, member 11)
- wnt4 (wingless-type MMTV integration site family, member 4)

Set: pharyngeal pouch
